Compound: PD085745
Species: Homo sapiens
Database: Probes & Drugs

Targets (4):
- SLCO1B1 (solute carrier organic anion transporter family member 1B1): cellular pActivity 5.37
- PPIA (peptidylprolyl isomerase A): biochemical pActivity 9.51
- ABCB11 (ATP binding cassette subfamily B member 11): biochemical pActivity 4.91
- SLCO1B3 (solute carrier organic anion transporter family member 1B3): cellular pActivity 5.75
